Crocodylus siamensis: curated Gene Ontology annotations
Source: UniProt-GOA
Evidence codes: ISS sequence or structural similarity

ATP hydrolysis activity (molecular function, GO:0016887)
- C0HM50 (Actin homolog): enables, ISS

GTPase activity (molecular function, GO:0003924)
- RHEB (GTP-binding protein Rheb): enables, ISS
